prothoracic ventral eclosion muscle cell
Drosophila melanogaster, Alliance of Genome Resources curated wild-type expression

Any muscle cell (FBbt:00005074) that is part of some prothoracic ventral eclosion muscle (FBbt:00059037).

Identifier: FBbt:00007669
Synonyms: PVEM cell
Parent terms: is a somatic muscle cell of prothorax; is a temporary eclosion muscle cell; part of prothoracic ventral eclosion muscle

Genes expressed here (1):
- Sh (Shaker): (day 1 of adulthood, in situ reporter) PMID:14689489
